Organism: Homo sapiens
Source: Rat Genome Database disease ontology annotations
Evidence codes: IAGP association of genotype and phenotype

Genes annotated directly (1):
- SPARC (secreted protein acidic and cysteine rich): IAGP from ClinVar; IAGP from OMIM; IAGP from ClinVar PMID:25741868; 1 more

Disease: osteogenesis imperfecta type 17
An osteogenesis imperfecta that has material basis in mutation in the SPARC gene on chromosome 5q33.
Identifier: DOID:0110338
Synonyms: OI17; osteogenesis imperfecta type XVII; SPARC-related condition
Parent terms: is a autosomal recessive disease; is a osteogenesis imperfecta
